UTP20
Homo sapiens, Harmonizome dataset Pathway Commons Protein-Protein Interactions

UTP20, small subunit (SSU) processome component, homolog (yeast). UTP20 is a component of the U3 small nucleolar RNA (snoRNA) (SNORD3A; MIM 180710) protein complex (U3 snoRNP) and is involved in 18S rRNA processing (Wang et al., 2007 [PubMed 17498821]).[supplied by OMIM, Jun 2009] (NCBI Entrez Gene Database, 27340)

Link: http://www.ncbi.nlm.nih.gov/gene/27340
Set type: interacting protein
Association: protein-protein associations from low-throughput or high-throughput protein-protein interaction data
Measurement: association by data aggregation

Genes (16):
BMI1, EED, IKBKG, NAT10, NRF1, PPP1R26, RAB3GAP2, SIRT7, SUMO1, SUMO2, TOP1, UBC, VPS18, VPS41, ZBTB7A, ZFP91
